S1PR2 (Homo sapiens): relations recorded in curated interaction databases

S1PR2 interacts with ACP2 (IntAct/BioGRID) [PMID 28514442]; ARL5A (BioGRID) [PMID 33961781]; ARL6IP5 (IntAct/BioGRID) [PMID 28514442, 33961781]; ARVCF (IntAct/BioGRID) [PMID 28514442, 33961781]; ATP5F1B (IntAct/BioGRID) [PMID 28514442, 33961781]; C8G (IntAct/BioGRID) [PMID 28514442, 33961781]; CSNK1G3 (IntAct/BioGRID) [PMID 28514442, 33961781]; FADD (IntAct/BioGRID) [PMID 30561431]; FKBP14 (IntAct/BioGRID) [PMID 28514442, 33961781]; GAP43 (IntAct/BioGRID) [PMID 28514442, 33961781]; GNA13 (HPRD) [PMID 10488065]; GNAI1 (HPRD) [PMID 10488065]; GNAQ (IntAct/BioGRID/HPRD) [PMID 10488065, 28514442]; HPCAL1 (IntAct/BioGRID) [PMID 28514442, 33961781]; ITGB4 (IntAct) [PMID 24851274]; LGALS1 (IntAct/BioGRID) [PMID 28514442, 33961781]; LPAR1 (IntAct/BioGRID) [PMID 28514442]; MFSD8 (BioGRID) [PMID 33961781]; NDRG1 (IntAct/BioGRID) [PMID 28514442, 33961781]; PAG1 (IntAct/BioGRID) [PMID 28514442]; PALM3 (IntAct/BioGRID) [PMID 28514442, 33961781]; POMK (BioGRID) [PMID 26186194]; PTER (IntAct/BioGRID) [PMID 28514442, 33961781]; REEP6 (IntAct/BioGRID) [PMID 28514442]; S1PR1 (IntAct) [PMID 24851274].
S1PR2 interacts with SHARPIN (IntAct/BioGRID) [PMID 30561431]; SRC (IntAct/BioGRID) [PMID 28514442, 33961781]; TNFAIP3 (IntAct/BioGRID) [PMID 30561431]; TNFSF18 (BioGRID) [PMID 33961781]; TRADD (IntAct/BioGRID) [PMID 30561431]; TSPAN15 (BioGRID) [PMID 33961781]; TTYH1 (BioGRID) [PMID 33961781]; WDFY1 (IntAct/BioGRID) [PMID 28514442, 33961781].
S1PR2 is in a complex with KDR (CORUM) [PMID 20501673]; MAPK1 (CORUM) [PMID 20501673]; MAPK3 (CORUM) [PMID 20501673]; PRKCA (CORUM) [PMID 20501673].